Organism: Homo sapiens
Source: ChEA3 tissue library, circulatory
Content: genes co-expressed with the factor in samples of this tissue

Co-expressed genes (300):
FKBP8 FASTK PTDSS2 B4GALT7 PPP6R2 GPR108 RFNG TMEM129 CDIPT CRAT TMEM161A KIAA2013 DEXI TRADD MPG SLC39A13 RNF187 MAP2K2 SKIC2 DPP7 SHARPIN AP2A1 MAN1B1 USP20 TRMT2A
YIF1B GIPC1 ZBTB22 HDAC11 CD151 RING1 TMEM115 TP53I13 RNF123 ST3GAL3 GPS1 EVI5L NLRX1 YIF1A TPRA1 PCBP4 VPS26B ZFTRAF1 RABGGTA NR2F6 COPE SCYL1 OGFOD2 FAM234A SLC75A1
ZNF668 MCRIP1 ABCF3 BTBD2 TMEM250 UNC119 LRPAP1 NAT9 STUB1 SLC33A2 B3GALT6 SLC25A11 SDF4 OGFOD3 CHID1 KCTD17 AJM1 PINK1 WBP1 ABHD8 GAMT SSH3 PLD3 JOSD2 ARSA
ACTR1B ZBTB7B NAT14 ANTKMT SNPH GPAA1 TMEM141 TEX264 MAP1LC3A FLYWCH2 IPO13 STK16 SGSM3 NAGLU SLC35B2 TMED1 PPP1R37 YIPF2 SLC25A1 SPATA20 TWF2 PELI3 CD99L2 EVA1B CCM2
DHPS CCS MPND ZNF446 ERCC1 FLYWCH1 LZTR1 TMEM63B MOGS MAP3K10 HPS6 FZR1 OTUD5 P3H4 NUCB1 CHPF2 TAB1 HACL2 IL17RC B4GALT2 TMEM256-PLSCR3 NPRL2 WDR24 TSEN34 BAD
FXR2 SHISA4 TOM1 ALG12 NME3 ABCB8 METTL26 ATG9A ERBB2 FBXW5 SELENOO PYCR1 LMF2 TRIP6 PCED1A THAP7 BCAT2 ABCD1 SIX5 PPP2R5B NME4 TMEM259 MED16 MGAT4B PHLDA3
LLGL1 GRHPR CSNK1G2 TSPO PORCN DALRD3 NECAB3 ZER1 TSPAN4 CPTP GLI4 ZFPL1 PAOX ZNHIT2 CLTB FBF1 C8orf82 CLSTN1 P4HTM TOLLIP REEP2 FAM50A ZBTB45 OCEL1 HAGHL
RNH1 JMJD8 SH3BP5L DXO TMEM121 RAB24 ARFGAP1 AMPD2 C11orf68 ABHD17A DVL2 IKBKG FDXR DGCR2 CORO1B NDUFS8 AKR7A2 PLXNB2 SH3GLB2 ABHD16B NMRAL1 TUBG2 SLC38A10 ST6GALNAC4 SCRN2
CCDC61 MYO1C VPS9D1 GPR137 P3H3 ATP13A2 PRR7 PGAP3 IDH3G SLC66A2 CCDC102A GET3 PNKP PI4KB RRAS MLST8 TRIM3 ZNF672 ACADVL ACOT8 PGLS TMEM234 ATG4B GCAT RIC8A
PIN1 DVL1 ARRDC1 EXOC7 CHLSN TSSK6 PRKCSH ROGDI CBX8 PEX11G NCKIPSD CUEDC2 CTSD TCIRG1 CLPP METRN DNAL4 SPRN ALKBH7 B4GALT3 MAN2B1 TMEM9 GNPTG TESK1 ISOC2
ALDH4A1 AIP IQCE EIF3G CPLANE2 LRRC14 BCKDK NAXD JMJD4 PTOV1 MAF1 FBXL8 ZNF768 SLC39A1 RABAC1 NUBP2 ERCC2 OXLD1 CDK5 CASTOR1 TBC1D9B CLIP2 MMP17 DNASE2 PEX10
DDX49 CCDC106 KLHL22 NPEPL1 TMED9 GJD3 SEPTIN9 CFAP410 DHRS4 ESS2 ZDHHC12 DCTN1 PSKH1 MOSPD3 YIPF3 IRF2BP1 CUEDC1 CENPB PPM1M MAPK7 DGKQ SHB UNC45A MZT2B JMJD7

Transcription factor: NR1H2 (nuclear receptor subfamily 1 group H member 2)
